GO term: viral transcription
Species: Canis lupus familiaris
Database: Gene Ontology annotations
Description: The process by which a viral genome, or part of a viral genome, is transcribed within the host cell.
Identifier: GO:0019083
Parent terms: is a viral process; part of viral gene expression
Child terms with annotated genes: early viral transcription (1); late viral transcription (2); DNA-templated viral transcription (1)
Aspect: biological process
Evidence codes: IEA electronic annotation

Genes annotated directly (1):
- GTF2B (general transcription factor IIB): involved in, IEA

Further genes annotated to more specific terms (3):
DHX9, MON1B, USF1
